Organism: Homo sapiens
Source: miEAA, NPInter mature

microRNAs (2):
- hsa-miR-18a-3p
- hsa-miR-302d-3p

microRNA set: RP11-491F9.1
